Hematopoietic stem cell, Pluripotent stem cell
Mus musculus, CellMarker 2.0

Cell Ontology: CL:0000037
Papers: Single-cell RNA-seq reveals a concomitant delay in differentiation and cell cycle of aged hematopoietic stem cells. BMC biology 2021 (PMID 33526011)
Tissue: Pluripotent stem cell
Condition: normal

Marker genes (1):
- Procr (protein C receptor, endothelial): experiment (PMID 33526011)
